DCG IV
Homo sapiens, Probes & Drugs

Targets (8):
- GRM3 (glutamate metabotropic receptor 3): agonist; biochemical pActivity 7.2; cellular pActivity 6.88
- GRM8 (glutamate metabotropic receptor 8): antagonist; biochemical pActivity 5.5; cellular pActivity 4.5
- GRM1 (glutamate metabotropic receptor 1): antagonist; biochemical pActivity 4.1; cellular pActivity 4.11
- GRM5 (glutamate metabotropic receptor 5): antagonist; biochemical pActivity 4.7
- GRM7 (glutamate metabotropic receptor 7): antagonist; biochemical pActivity 4.7; cellular pActivity 4.4
- GRM2 (glutamate metabotropic receptor 2): agonist; biochemical pActivity 6.5; cellular pActivity 6.52
- GRM6 (glutamate metabotropic receptor 6): antagonist; biochemical pActivity 5.6; cellular pActivity 4.4
- GRM4 (glutamate metabotropic receptor 4): cellular pActivity 4.64
